Organism: Sus scrofa
Source: Gene Ontology annotations
Aspect: molecular function
Evidence codes: IEA electronic annotation

Genes annotated directly (1):
- DPH7 (diphthamide biosynthesis 7): enables, IEA

GO term: diphthine methylesterase activity
Catalysis of the reaction: diphthine methyl ester + H2O = diphthine + H+ + methanol.
Identifier: GO:0061685
Parent terms: is a carboxylic ester hydrolase activity
